# regulation of defense response to virus

Organism: Xenopus tropicalis
Source: Gene Ontology annotations
Aspect: biological process
Evidence codes: IBA biological aspect of ancestor; IEA electronic annotation

Any process that modulates the frequency, rate or extent of the antiviral response of a cell or organism.

Genes annotated directly (2):
- elmod2 (ELMO/CED-12 domain containing 2): involved in, IBA
- traf3 (TNF receptor associated factor 3): acts upstream of or within, IEA

Further genes annotated to more specific terms (2):
- mavs (mitochondrial antiviral signaling protein)
- cgas (cyclic GMP-AMP synthase)

Identifier: GO:0050688
Synonyms: regulation of antiviral response
Parent terms: is a regulation of response to biotic stimulus; is a regulation of defense response; is a regulation of response to external stimulus
Regulates: regulates defense response to virus
Child terms with annotated genes: regulation of defense response to virus by host (2)
